# nevirapine

Organism: Homo sapiens
Source: DSigDB
Evidence: ChEMBL activity

Targets (10):
- ABCB1 (ATP binding cassette subfamily B member 1)
- ABCC1 (ATP binding cassette subfamily C member 1 (ABCC1 blood group))
- ABCC2 (ATP binding cassette subfamily C member 2)
- ABCC3 (ATP binding cassette subfamily C member 3)
- ABCG2 (ATP binding cassette subfamily G member 2 (JR blood group))
- CYP1A2 (cytochrome P450 family 1 subfamily A member 2)
- CYP2C19 (cytochrome P450 family 2 subfamily C member 19)
- CYP2C9 (cytochrome P450 family 2 subfamily C member 9)
- CYP2D6 (cytochrome P450 family 2 subfamily D member 6 (gene/pseudogene))
- CYP3A4 (cytochrome P450 family 3 subfamily A member 4)
